Term: Emery-Dreifuss muscular dystrophy
Species: Homo sapiens
Database: DISEASES (Jensen lab), knowledge channel; confidence from 1 to 5
Description: A muscular dystrophy that chiefly affects muscles used for movement (skeletal) and heart (cardiac) muscle.
Identifier: DOID:11726
Synonyms: benign scapuloperoneal muscular dystrophy with cardiomyopathy; benign scapuloperoneal muscular dystrophy with early contractures; EDMD; Emery Dreifuss syndrome; Emery-Dreifuss type muscular dystrophy; humeroperoneal neuromuscular disease
Parent terms: is a muscular dystrophy

Genes annotated directly: confidence 5, MedlinePlus | confidence 4, UniProtKB-KW (6):
EMD FHL1 LMNA TMEM43 SYNE1 SYNE2
